Organism: Homo sapiens
Source: DisGeNET, all sources
Class: Mental or Behavioral Dysfunction

Score 0.3 or more (6):
DRD2, ESR2, MTR, SLC6A4, CALM2, HTR1A

Score below 0.1, mostly text-mined (40):
GAD1, TNF, BDNF, IL6, APOE, CAMK2B, CD40LG, CECR, CRP, DBI, EPO, ESR1, HTR2C, IL1A, IL1B, IL1RN, IL2, IL6R, IL10, IL13, IL17A, IL18, LEP, LTBP3, MPI,
MTHFR, MTM1, NUCB2, PAEP, PMP22, VEGFA, CFLAR, KL, NOS1AP, ADAMTS13, IL22, ATF7IP, IL17F, TPH2, DDX53

Disease: Severe depression
UMLS: C0588008
